# PMC2930673__F2

Organism: Homo sapiens
Source: Harmonizome dataset PFOCR Pathway Figure Associations 2023
Set type: pathway

Transport of heme synthesis intermediates and heme in metazoans (Pathway Figure Optical Character Recognition, )

Genes (7):
FECH ABCB6 SLC25A38 CPOX PPOX BACH1 ABCG2

Study: PMC2930673
Link: https://pfocr.wikipathways.org/figures/PMC2930673__F2.html
